# MP_ABNORMAL_INTERLEUKIN_5_SECRETION

Organism: Mus musculus
Source: MSigDB 2026.2.Mm, Mammalian Phenotype Ontology

anomaly in the production or release of a cytokine that promotes differentiation and activation of eosinophils; it also triggers activated B-cells to differentiate into immunoglobulin-secreting cells

Members (45):
Il4ra, Hck, Nfatc2, Tnfsf13, Flg, Il25, Rnf128, Fpr2, Ccrl2, Nfatc2ip, Ifng, Mefv, Havcr1, Il4, Tnfrsf21, Prkcq, Rsad2, Il1rl1, Il17b, Cish, Hrh1, Gpr84, Retnla, Rgs16, Icos,
Fyn, Stat6, Exph5, Rad50, Socs4, Il5, Tnfsf11, Il17rb, Bhlhe41, Tslp, Atf3, Il13, Cd300lf, Gpr34, Ccr4, Ccr6, Ctse, Il17ra, Ccl2, Mmp9

Exact source: MP:0008701
